GO term: synaptic vesicle uncoating
Species: Sus scrofa
Database: Gene Ontology annotations
Description: The removal of the protein coat on a synaptic vesicle following the pinching step at the end of budding from the presynaptic membrane.
Identifier: GO:0016191
Synonyms: synaptic vesicle coat depolymerization; synaptic vesicle coat protein depolymerization
Parent terms: is a clathrin coat disassembly; part of synaptic vesicle endocytosis
Aspect: biological process
Evidence codes: IBA biological aspect of ancestor

Genes annotated directly (1):
- DNAJC6 (DnaJ heat shock protein family (Hsp40) member C6): involved in, IBA
